# 19204596-Table4

Organism: Homo sapiens
Source: Harmonizome dataset GeneSigDB Published Gene Signatures
Set type: PubMedID
Association: gene-PubMedID associations by PubMedID of publication reporting gene signature
Measurement: association by data aggregation

Genes (99):
KRT31, PAPPA, CBFA2T2, TBCC, ITSN2, RDH5, GTF2E2, RPS7, NUDT1, RNH1, ACHE, TCOF1, YES1, PRKCA, GTPBP2, KCNN3, SEC61G, LHB, SMARCC1, FKBP11, H4C15, ABCF2, MATN3, CBX5, EMG1,
GATA4, ACRV1, SLC9A1, RPL35A, PDPK1, DSP, NPC1, RAD51AP1, BMP2, EEF2KMT, PSMA5, HEMGN, SLPI, PLCB2, TKT, ACY1, CCL4L2, NUPR1, DLK1, LRPAP1, PLXNA3, OARD1, PDPN, MBOAT7, H2AC17,
UBE2L3, NR4A1, RGS4, CTSG, ARHGAP29, HOXB7, SNRPG, BMP6, IL4R, SCAMP2, RHOT1, CNGB1, PITPNA, CSNK2A2, ZNF845, LCP1, VPS45, LCAT, CACNA1H, UBA7, TAF1, POLE2, PKN3, KIF2A, STAC,
PPIH, MYO10, GTF3C2, PLP2, KPNA1, PRR29, RPS14, KRT20, IL2RB, RPL7A, CYP27A1, MYC, PTMS, PPIF, MUTYH, RABAC1, RMDN1, CHKA, RFC4, DHFR, PCNA, RPL31, CEACAM5, STRA13

Study: PMID:19204596
Link: http://genesigdb.org/genesigdb/signaturedetail.jsp?signatureId=19204596-Table4
